Organism: Candida albicans SC5314
Source: Gene Ontology annotations
Aspect: cellular component
Evidence codes: IBA biological aspect of ancestor; IGI genetic interaction

Genes annotated directly (1):
- TSR1 (Tsr1p): part of, IGI with SGD:S000002218 PMID:20949076; IBA

Genes annotated directly: part of, IBA (8):
UTP13, CAALFM_C104040CA, CAALFM_CR07030CA, CAALFM_C114080WA, CAALFM_C302350WA, UTP20, BUD22, BMS1

Further genes annotated to more specific terms (19):
- CAALFM_C110880WA (snoRNA-binding rRNA-processing protein)
- CAALFM_C202710CA (uncharacterized protein)
- CAALFM_CR00460CA (snoRNA-binding rRNA-processing protein)
- CKB1 (casein kinase 2 regulatory subunit)
- CKB2 (casein kinase 2 regulatory subunit)
- DIP2 (snoRNA-binding rRNA-processing protein)
- DSE1 (Dse1p)
- ERB1 (Erb1p)
- IMP4 (snoRNA-binding rRNA-processing protein)
- MPP10 (rRNA-processing protein)
- NOC2 (mRNA-binding ribosome synthesis protein)
- NOC4 (ribosome biosynthesis protein)
- NOP14 (snoRNA-binding rRNA-processing protein)
- PES1 (mRNA-binding ribosome synthesis protein)
- PWP2 (snoRNA-binding rRNA-processing protein)
- UTP18 (Utp18p)
- UTP21 (rRNA-processing protein)
- UTP22 (rRNA-processing protein)
- YTM1 (Ytm1p)

GO term: 90S preribosome
A large ribonucleoprotein complex considered to be the earliest preribosomal complex. In S. cerevisiae, it has a size of 90S and consists of the 35S pre-rRNA, early-associating ribosomal proteins most of which are part of the small ribosomal subunit, the U3 snoRNA and associated proteins.
Identifier: GO:0030686
Parent terms: is a preribosome
Child terms with annotated genes: Noc1p-Noc2p complex (1); Noc4p-Nop14p complex (2); Pwp2p-containing subcomplex of 90S preribosome (6); UTP-C complex (4); Mpp10 complex (3); PeBoW complex (3)
